Kinase: PRKCE (protein kinase C epsilon)
Species: Homo sapiens
Database: KEA3, STRING.bind library
Content: physical partners from STRING

Interacting proteins (31):
PPP2R5D, TAB1, PRKAR2B, PRKCG, PRKAR2A, RAC3, AKAP9, RHOC, STAT1, PPP1CA, F2RL2, RHOB, CAV3, PARD6A, PRKACG, RHOA, PRKCB, PLCB3, SP1, PRKCD, PDPK1, CDC42, PRKAG1, GNAZ, PRKCA,
RAC1, STAT3, COX4I1, PKN1, PRKACB, RAC2
